Gene list: emodin CTD 00005893
Species: Homo sapiens
Database: Enrichr library DSigDB
Set type: genes related to a drug: targets, kinase assay hits, perturbation signatures and literature links
Resource: http://tanlab.ucdenver.edu/DSigDB/DSigDBv1.0/

Genes (112):
- SENP8 (SUMO peptidase family member, NEDD8 specific)
- TBCC (tubulin folding cofactor C)
- EI24 (EI24 autophagy associated transmembrane protein)
- ALDH1A1 (aldehyde dehydrogenase 1 family member A1)
- SENP6 (SUMO specific peptidase 6)
- STIP1 (stress induced phosphoprotein 1)
- KCNQ1 (potassium voltage-gated channel subfamily Q member 1)
- CYP3A4 (cytochrome P450 family 3 subfamily A member 4)
- ROCK1 (Rho associated coiled-coil containing protein kinase 1)
- PIM2 (Pim-2 proto-oncogene, serine/threonine kinase)
- ITPR1 (inositol 1,4,5-trisphosphate receptor type 1)
- HACD3 (3-hydroxyacyl-CoA dehydratase 3)
- PTPN6 (protein tyrosine phosphatase non-receptor type 6)
- PIM1 (Pim-1 proto-oncogene, serine/threonine kinase)
- MACF1 (microtubule actin crosslinking factor 1)
- TDP1 (tyrosyl-DNA phosphodiesterase 1)
- PPARG (peroxisome proliferator activated receptor gamma)
- DHFR (dihydrofolate reductase)
- RB1 (RB transcriptional corepressor 1)
- SERPINE1 (serpin family E member 1)
- RHOA (ras homolog family member A)
- FOXO1 (forkhead box O1)
- EHMT2 (euchromatic histone lysine methyltransferase 2)
- H2AX (H2A.X variant histone)
- CYP19A1 (cytochrome P450 family 19 subfamily A member 1)
- DNAJB1 (DnaJ heat shock protein family (Hsp40) member B1)
- PIK3CA (phosphatidylinositol-4,5-bisphosphate 3-kinase catalytic subunit alpha)
- IFNA2 (interferon alpha 2)
- CYP1A1 (cytochrome P450 family 1 subfamily A member 1)
- GSTM3 (glutathione S-transferase mu 3)
- E2F5 (E2F transcription factor 5)
- CDK13 (cyclin dependent kinase 13)
- TUBB3 (tubulin beta 3 class III)
- NFKBIA (NFKB inhibitor alpha)
- MCL1 (MCL1 apoptosis regulator, BCL2 family member)
- RAF1 (Raf-1 proto-oncogene, serine/threonine kinase)
- CYP2D6 (cytochrome P450 family 2 subfamily D member 6 (gene/pseudogene))
- JAK1 (Janus kinase 1)
- CANX (calnexin)
- PTP4A3 (protein tyrosine phosphatase 4A3)
- POLB (DNA polymerase beta)
- IL6 (interleukin 6)
- CYP2C19 (cytochrome P450 family 2 subfamily C member 19)
- TRAF2 (TNF receptor associated factor 2)
- TXNRD1 (thioredoxin reductase 1)
- CELSR3 (cadherin EGF LAG seven-pass G-type receptor 3)
- GAS2 (growth arrest specific 2)
- PRDX6 (peroxiredoxin 6)
- ST8SIA1 (ST8 alpha-N-acetyl-neuraminide alpha-2,8-sialyltransferase 1)
- VDAC1 (voltage dependent anion channel 1)
- ATM (ATM serine/threonine kinase)
- UGT1A9 (UDP glucuronosyltransferase family 1 member A9)
- UGT1A10 (UDP glucuronosyltransferase family 1 member A10)
- ESR1 (estrogen receptor 1)
- RCN2 (reticulocalbin 2)
- AKT1 (AKT serine/threonine kinase 1)
- BCL2 (BCL2 apoptosis regulator)
- CASP3 (caspase 3)
- BAG5 (BAG cochaperone 5)
- SRC (SRC proto-oncogene, non-receptor tyrosine kinase)
- CTSD (cathepsin D)
- GSTP1 (glutathione S-transferase pi 1)
- MAPK14 (mitogen-activated protein kinase 14)
- UGT1A8 (UDP glucuronosyltransferase family 1 member A8)
- JUND (JunD proto-oncogene, AP-1 transcription factor subunit)
- VEGFA (vascular endothelial growth factor A)
- SUPT20H (SPT20 homolog, SAGA complex component)
- CDK4 (cyclin dependent kinase 4)
- NR3C1 (nuclear receptor subfamily 3 group C member 1)
- CYP1B1 (cytochrome P450 family 1 subfamily B member 1)
- KDM4A (lysine demethylase 4A)
- MAPT (microtubule associated protein tau)
- PDCL (phosducin like)
- ROCK2 (Rho associated coiled-coil containing protein kinase 2)
- ESR2 (estrogen receptor 2)
- UGT1A1 (UDP glucuronosyltransferase family 1 member A1)
- FEN1 (flap structure-specific endonuclease 1)
- TAOK3 (TAO kinase 3)
- BIRC5 (baculoviral IAP repeat containing 5)
- GPX1 (glutathione peroxidase 1)
- JAK2 (Janus kinase 2)
- EIF2B1 (eukaryotic translation initiation factor 2B subunit alpha)
- AR (androgen receptor)
- UGT2B15 (UDP glucuronosyltransferase family 2 member B15)
- PRKCD (protein kinase C delta)
- CBX1 (chromobox 1)
- ACTA1 (actin alpha 1, skeletal muscle)
- CYP2C9 (cytochrome P450 family 2 subfamily C member 9)
- PECAM1 (platelet and endothelial cell adhesion molecule 1)
- TOP2A (DNA topoisomerase II alpha)
- STAT3 (signal transducer and activator of transcription 3)
- SENP7 (SUMO specific peptidase 7)
- CCNB2 (cyclin B2)
- AHR (aryl hydrocarbon receptor)
- TNF (tumor necrosis factor)
- MPHOSPH8 (M-phase phosphoprotein 8)
- NR1H4 (nuclear receptor subfamily 1 group H member 4)
- KRT19 (keratin 19)
- UGT1A7 (UDP glucuronosyltransferase family 1 member A7)
- PPM1D (protein phosphatase, Mg2+/Mn2+ dependent 1D)
- NFE2L2 (NFE2 like bZIP transcription factor 2)
- CXCL8 (C-X-C motif chemokine ligand 8)
- CYP1A2 (cytochrome P450 family 1 subfamily A member 2)
- APEX1 (apurinic/apyrimidinic endodeoxyribonuclease 1)
- TXNL4B (thioredoxin like 4B)
- COPS5 (COP9 signalosome subunit 5)
- PLA2G7 (phospholipase A2 group VII)
- SAE1 (SUMO1 activating enzyme subunit 1)
- PIK3C3 (phosphatidylinositol 3-kinase catalytic subunit type 3)
- THPO (thrombopoietin)
- PARP1 (poly(ADP-ribose) polymerase 1)
- BFAR (bifunctional apoptosis regulator)
